ZNF326 (zinc finger protein 326)
Homo sapiens, ChEA3 tissue library, osteoblast

Content: genes co-expressed with the factor in samples of this tissue

Co-expressed genes (300):
ESF1, HINT3, HLA-V, OR1X1P, ZNF354B, FAM153A, NET1, CTB-159G17.3, RP11-467J12.4, NSRP1, RASSF3, C1orf115, NECTIN4-AS1, C22orf46P, GXYLT1, IFT54, MYT1L, UPF3B, GDF11, CWC27, ZC3H8, PSMC3IP, CDHR4, HNRNPH3, ASPHD1,
ARHGAP11A, IGHVII-30-43, RHBG, TAF3, TCEANC2, HTATSF1, CDH12, CHCHD7, TMBIM7P, CABP4, RP11-814E24.1, DUX4L19, OR4C3, MEFV, IGIP, MORN3, EIF4E1B, HYAL4, MAS1, SIGLEC10, PALM3, SLC9A4, RP11-2I17.1, POU2AF1, USHBP1,
HMGN5, NUDT16, CTB-134H23.3, LCN8, GSG1L, RNF20, XKR9, TAF15, DCX, AL354828.2, METAP2, RP11-566K19.12, DRC8, CACNG8, CA11, GPR82, AC007347.1, RP11-231P20.2, XKR4, CREB3L3, LDHBP1, MYOZ3, ACSL6, HIRIP3, EIF5B,
ANP32A, TCEAL2, SLC5A5, DNAAF1, CEACAM22P, CSF2RA, LAIR1, UTP11, PABIR3, ZSWIM9, LRG1, GUCY2EP, HTR3E, SYP, CA14, PLEKHA4, PCNPP2, SPACA6, GPATCH4, C1orf210, EPB41L4A, SSX2B, C9orf85, PRSS27, PKP4,
H2BC26, FBXO48, CCDC34, MARVELD3, MFAP1, MS4A10, PIWIL3, IGHG1, AC243687.1, FAM74A4, RBM22P2, AC073657.1, MOCS2, MTURN, VSIG1, ARL5C, CIMIP5, CTC-281F24.3, FBXW4, SYF2, AC093826.1, CMB9-22P13.1, BPIFA2, PRAMEF7, SEC14L3,
ELAVL4, PCDH11Y, TCF23, CCL5, CACNA1F, RP11-483E23.2, ZC3H13, KCNJ6, ACKR2, CASP16P, AC131263.1, GABRG3, TRAK2, SIAE, ZNF157, WDR43, SPATA21, BTBD17, PIGP, ELOC, ZNF707, CCR4, ALDH1L1, ADIPOQ, LRRC69,
PRB1, BCL2L2, RP11-492D6.3, MYO3B, FOXA2, SMIM10L1, AC110926.4, CCDC90B, AC109486.1, OLA1P2, ARHGAP11B, PSMG4, SVOPL, PYHIN1, DSCAML1, CENPB, ZNF835, ROPN1B, RBM47, MROH7, TSR2, SLC34A1, RAB11FIP4, LIM2, CFAP92,
AC092933.4, SPIB, GABRA2, SAG, SAP18, CCDC88B, STUM, CTRC, CDKL3, RAD51C, NFKBIB, COA8, AC011380.8, SLC11A1, TATDN1, NSG1, CCDC13, ZRSR2, ARHGAP45, NDUFAF6, IKZF3, RASGRP3, GRAP2, AP4S1, YWHAQP5,
EFCAB11, GOLGA6L9, BBLN, UPB1, PAIP2B, RP11-66N5.2, AC005086.2, CCDC148, C12orf60, ANP32E, SCIMP, CYP4B1, RP11-58E21.1, PNLIPRP1, CDK11B, ZNF101, SCRT2, MOGAT3, HAMP, MROH5, KBTBD12, BTNL9, CD33, ALG14, TMEM105,
RP11-153M7.3, TMEM45B, PPIAL4G, AC073065.3, ANP32B, SAMD4A, KLHL33, PNN, RPL26, WDR74, RND1, RPL7, SNRPF, MACC1, TCEAL3, DYNC1LI2, PDCD6IPP2, PCDHB1, SCN2B, SH2D3A, GEMIN6, SHC1P2, LCK, ADGRV1, CEBPZ,
BNIP3P28, ITGAX, RAB13, PTPN11, SLC16A10, MTRES1, SYNJ2BP, LLPH, RP11-216M21.1, MCMDC2, CLEC17A, SLC4A1, CYP4F8, CTC-539A10.7, RPS12, CFAP74, TTLL11, HNRNPA1P40, CCDC25, AGBL2, RP4-701O16.5, UQCRB, MUC4, HBG2, NPFFR1,
NUDCD2, FUT2, MAP3K15, MYADML, TNFRSF9, SPATA31D4, FSD2, GAGE12E, CYP4F11, RPS6KA5, NKAP, HMCN2, MRPS18C, APOBEC3A, TMEM145, NSA2, RP11-390M11.1, STAP2, NDUFV3, LILRA5, RPL37, TSLIG3C, FUT1, CRYBB2P1, SLC25A21
